Factor: Rbbp4 (retinoblastoma binding protein 4, chromatin remodeling factor)
Species: Mus musculus
Database: ChIP-Atlas target genes
Method: ChIP-seq peaks within 1 kb of the transcription start site, averaged over public experiments; at most 1,000 genes are listed

Genes ranked by mean peak score (1000):
Asmt, Oasl1, Sspn, Rps29, Dazap1, Esco1, Kif2c, Fgfbp3, Ezh2, Hjurp, A730008H23Rik, Gm2237, Zfat, Sfi1, Sgo2a, H2-T7, Rsad1, Opn3, Rad54l, Kif20b, Mtfr2, Stil, Ndc80, Shcbp1, Nudcd2,
Hmmr, Rrs1, Cblb, Usp8, Ttk, Bub1, Foxk2, Usp5, Cdca3, Svep1, Kpna2, Spdl1, Zfpl1, Cdca5, Mmut, Cenpq, Cdc20, Smc2, Esco2, Kif18b, Cdk1, Mybl2, Pbk, Atad2, Ska1,
Cenpw, Sema3f, Cibar1, Tdp1, Efcab11, Ect2, Zfp101, Nt5c3b, Klhl10, Haus6, Fam193a, Clspn, Pou2f1, Polq, Trim16, Meis1, Bacc1, Ube2q1, Bard1, Vrk1, Stmn1, Pard3, Hk1, Espl1, Tatdn3,
Nsl1, Slc39a13, Frg2f1, Foxj3, Ciz1, Nuf2, Sass6, Cenpf, Neil3, Ctcf, Rtel1, Mcm3, Iqgap3, Tmem267, Poglut3, Mad2l1, Cdca8, Airim, Exd2, Mtf2, Lrr1, Gtse1, Cnnm3, Ypel1, Pimreg,
Dipk2a, Mettl4, Drg2, Slit3, Kif15, 1110059G10Rik, Srgap2, Got2, Fam72a, Ube2d1, Unc5b, Mtmr10, Hacl2, Zwilch, Rpl4, Brk1, Mrps33, Hmgb1, Zfp800, Tmem129, Tacc3, Eno1, Diaph3, Timeless, Xpc,
Lsm3, Aurkb, Snrnp25, Elavl2, Oscp1, Fbxo5, Fbxo48, Sgms1, Lin9, Dlgap5, Brd3os, Brip1, Lsm5, Ncam1, Traip, Oip5, Nusap1, Mrpl30, Mitd1, Haspin, Uhrf1, Mrps18c, Helq, Smc6, Gen1,
Zbtb8a, Taco1, BC052040, Upf3a, Dab2, Cltc, Sgo1, Kif20a, E2f2, Brd8, Aspm, Mcph1, Top3b, Rad51ap1, H1f2, Fanci, Ferry3, Ramac, Ptgs2, Pdk4, Baz1b, Uqcc5, Recql4, Lrrc14, Pclaf,
Ncapg, Slc6a16, Mettl18, BC055324, E2f3, Zcchc3, Shq1, 6820408C15Rik, Cdc45, Lurap1l, Fam3c, Cep128, Nup85, Dmap1, Nus1, Gm9222, Commd1, Ccna2, Birc5, Usp30, Rbbp5, Plk1, Mrpl16, Mlf2, Ints7,
Dtl, Znrf1, Zfp438, Fzd2, Tob2, Pdlim1, Runx1t1, Pabpc4, Ankrd1, Abcb7, Wdr62, Ifi211, Ckap2, Actr6, Hrob, Ap1g1, Ado, Parpbp, Nup37, Nbr1, Mns1, Knstrn, Brca1, Ldah, Eps15,
Ndufa6, Cstf1, Aurka, Pex3, Kmt2d, Adat2, Tyw5, Or2i1, Maip1, Dock8, Ckap2l, Atg4c, Tpx2, Cenpu, Tmem248, H3c15, H3c14, H2ac19, H2ac18, Wasf1, Parn, Fem1b, Cdc40, Zfp282, Anapc5,
Psmg3, Prtg, Nek2, Nudt5, Cdc25c, Cdc123, Taf4b, Ska3, Mrpl57, Hexim1, Etaa1, Hikeshi, Ccnyl1, Ankle1, Rad51, Kif11, Fam53a, Erlec1, Cep68, Asb3, Sucla2, Mospd2, H60b, H3c8, Gm3488,
Fancb, Eya1, Dcp1a, Asf1b, Alad, Yeats2, Uchl5, Ro60, Mms22l, Kifc5b, Rab21, Ndufs7, Mcm5, Ctc1, Arhgap24, Zswim8, Trp53rkb, Bnc2, Arhgap11a, Wtap, Trmt9b, Recql, Rbm34, Mrpl27, Ints12,
H2ax, Gstcd, Golt1b, Gm3411, Eme1, Dram1, Slc39a3, Rpp30, Rdm1, Efnb2, Trmt6, Srd5a3, Mcm8, Kifc1, H4f16, Gle1, Exo1, Dynlt2b, Rpl21, Mnd1, Cpped1, Ccdc171, Adprs, Top2a, Sh3bp5,
Sf3b1, Prpf38a, Orc1, Lmnb2, Kif22, Hmgn3, Btbd8, B4galt6, Ulbp1, Mgp, Fasn, Cd38, Agk, 1700066M21Rik, Tnc, Pif1, Incenp, Thg1l, Rpl27, Morf4l2, Champ1, Cgas, Ttc4, Spata6, Prcp,
Lcorl, Itgb3bp, Efcab7, Ddias, Dab1, Arl14ep, Anks3, Amer1, Dnaaf8, Tmed5, Fancd2, Emc3, Cstf2t, Ccdc18, Tmem101, Chmp3, Vac14, Trip13, Shmt1, Pemt, Brd9, Adarb1, Rangap1, Endod1, Zxdc,
Xrcc2, Ttc39b, Rad1, Ppil3, Pcnt, Nif3l1, Galk2, Cops2, Ccdc15, Brix1, Ankhd1, Uqcc1, Lsp1, Ist1, Gpr27, Gm13286, Gatb, Atf7, Ugp2, Snrnp27, Mtf1, Lrif1, Gabpb2, Pus10, Pmp22,
Nipsnap2, Ndc1, Hmgb2, Dhrs13, Cep55, Ccni, Ankrd17, Abhd10, 2010109A12Rik, Zc3hc1, Zc3h6, Usp37, Rab12, Kdm4c, Hyls1, Cnot9, C2cd5, Spry4, Fra10ac1, Cutc, Cox15, Cntln, Bbs2, Zc3h7b, Sema5a,
Rraga, Podnl1, Pigc, H4c9, Gas7, Crbn, Ccng2, Baz2b, 4930558K02Rik, Ptrhd1, Ino80, Etv6, Cops4, Cenpo, Zfp786, Ube2t, Suco, Spg21, Pelp1, Mnat1, Ier5l, Dnajc24, Dcaf10, Canx, Aaas,
Zfp609, Suz12, Piezo1, Dhx8, Crls1, Zmym4, Vps16, Rbl1, Pced1a, Med17, Klhl20, Igf2bp3, Entrep2, Dph5, C1qbp, Wdr70, Trmo, Mrpl11, Mettl22, Itfg2, Gjc1, Def8, Ddx5, Cep95, Cenpa,
2900026A02Rik, Slc46a3, Rmnd5a, Polr3b, Nup155, Mcm6, Ltbp1, Gm46430, Bhlhe23, Utp6, Tcea1, Spc24, Mtif2, Mettl25, Lpp, Klhdc10, Fmc1, Ccdc59, Calu, Apba1, Stc2, Ggct, Cox7a2, Cdkn1b, Cacna1c,
Wnt3a, Wdr89, Ttc21b, Rcan1, Nup35, Gng10, Eps8, Borcs7, Wdr75, Usp4, Tsen54, Rgl1, Pdik1l, Nol8, Ncapg2, Myo1h, Med1, Mcm10, Hdhd3, Ermp1, Ddx42, Cenpp, Ccdc47, Caskin2, Ube2c,
Trabd2b, Spc25, Snrnp200, Snai2, Nkx2-4, Mki67, Lrrn4cl, Irgq, Ddx56, Cdkl2, Calr, 1810024B03Rik, Utp25, Tbrg4, Slf1, Rrm2, Rad23b, Prkacb, Marchf8, H2az2, Dtnb, Ddx18, 2210408I21Rik, Tmem242, Tdg,
Tbc1d22a, Snx4, Rcor2, Pdzrn3, Osmr, Nup54, Ap4e1, Zfp317, Zfp212, Tob1, Rsrc2, Plscr1, Pdp1, Map4, Kntc1, Haus5, Glt8d2, Depdc1b, Depdc1a, Cit, Cacybp, Ubtd1, Tyw1, Tmbim4, Stx18,
Ssbp1, Mms19, Ift88, Epha4, Chac1, Ap1ar, Alkal2, Tpp2, Tasp1, Rnf217, Pcnx4, Klhdc4, Gtf2i, Ccdc88a, Ano6, Akr1b1, Zfp949, Zfp148, Wac, Utp3, Smarcd2, Mis18bp1, Ints14, Gins3, Efcc1,
Cpsf1, Zfp62, Vangl1, Ppih, Polr3h, Lrrfip1, Klhl42, Klf15, Kiz, Gnb2, Clip4, Ccser1, Trub1, Timm50, Spry1, Siah1b, Rps27l, Psmf1, Ppwd1, Plaa, Pcbp2, Pafah2, Mmaa, Lrp8, Kctd5,
Gjb4, D030056L22Rik, Cmc2, Cenpn, Cenpk, Ssbp4, Sparcl1, Ryr2, Itprip, Isy1, Bcdin3d, Asb7, Troap, Tcaf1, Nup107, Ift74, Cks2, Cenpe, Camta2, Ahctf1, 9430015G10Rik, Srsf1, Slc7a1, Scarb2, Pomp,
Pafah1b3, Melk, Gosr2, Birc3, Zc3hav1l, Cdc50a, Srp19, Pygo1, Prkce, Npr3, Letmd1, Hdac1, Cdiptos, Cdipt, Atp6v1h, Vta1, Vapa, Slc20a1, Ror2, Pus7l, Psmd12, Nme1, Irak4, G2e3, Fntb,
Fh1, Eapp, Dlg1, Dhrs7b, Cycs, Colgalt1, Adck2, Zfp61, Rtcb, Net1, Mtg1, Cdip1, Smim14, Rad54b, Ptar1, Plekho2, Gm5784, Wdr74, Ttc39a, Tmem131l, Rpl37, Prkdc, Pigu, Phip, Nsfl1c,
Mcm4, Lsm6, Ipp, Ints13, Gpt2, Fgfr1op2, Exo5, Ctnna3, 2610042L04Rik, Zfp961, Stard6, Sowahc, Slc35f5, Septin10, Sec61g, Pts, Nt5dc3, Nfib, Mybbp1a, Mfsd1, Kdm3a, Itsn2, Dlc1, Atoh8, 4930503L19Rik,
Zfp37, Usp13, Pik3r3, Kif18a, Kctd9, Hdhd5, Dux, Cox17, Cdca2, Tamm41, Stk38l, Slc1a4, Drc8, Cwf19l2, Cep152, Akap10, Yars1, Tmed2, Thoc1, Sertad2, S100pbp, Psme4, Plpp3, Mrps15, Med11,
Hdhd2, Guf1, Cd47, AW549877, Zfpm2, Zfp948, Zfp113, Vhl, Tuba1a, Triap1, Tmem260, Tlr4, Tfam, Supt4a, Smim10l1, Rbm48, Pex1, Myo9b, Haus8, Gatc, Enpp4, Ap5b1, Zfp930, Tex261, Slc6a20a,
Rrp15, Rnft1, Ppm1f, Nop58, Ndnf, Capn10, 2210016L21Rik, Zfp472, Trmt2a, Rubcn, Rps27a, Ranbp1, Pola2, Pdzd11, Pbld2, Nacc2, Med4, Kif4, Hnrnph3, Fyttd1, Dguok, Clhc1, Cep120, Vps18, Asns,
Armc8, Zswim4, Tspan18, Trit1, Tmcc3, Tirap, Slc31a1, Rnf150, Ptger3, Palb2, Nubp1, Nfe2l2, Fkbp15, Dera, Dctn5, Zfp69, Zfp398, Zc3hav1, Tent5a, Tcof1, Snrpb2, Smco4, Ngf, Mybl1, Mtrex,
Mtmr6, Mtbp, Mrpl13, Dhx29, Cdc7, Calm2, Antxr1, Zfp81, Zc3h12b, Wdr36, Vps26c, Ticrr, Tgfbr2, Steap1, Shmt2, Pcyt1a, Fnbp1, Etfbkmt, Dennd6b, Cnnm2, Capg, Wdr76, Vps13b, Ubxn8, Tmem132b,
Rrm2b, Prkar2b, Pm20d2, Ncbp3, Mis12, Mfap3l, Mfap1a, Mctp1, Map3k7, Limk2, Inafm2, Hexim2, Gxylt1, Gm13276, Flrt3, Fbxo11, Emc2, Dtd1, Derl2, Cenph, Srgap3, Rnf187, Rbm4, Pms2, Lysmd2,
Exoc5, Ap5m1, Aimp2, Zfp637, Washc2, Topbp1, Slc35e4, Slc24a2, Pcbd2, Lrrk2, Ifi204, Gulp1, Gm13290, Gm13289, Gm13288, Gm13285, Cped1, Ankrd46, Aldh3a2, Tial1, Tcte3, Sars2, Mtap, Mrps12, Gsg1l,
Dynlt2a2, Dynlt2a3, Ermard, Dgke, Tbck, Pxylp1, Ppm1d, Mgat1, Glis1, Bms1, Amz2, Aimp1, Zfp809, Xrcc6, Tmem69, Pop7, Pank1, Nup43, Hscb, Fbxo30, Dusp10, Desi1, Chek2, Atg101, Abcc10,
1700056E22Rik, Tmem268, Dynlt4, Tarbp1, Mindy2, Fam227b, Dtwd1, Dscc1, Chst2, C9orf72, Btbd19, Acbd6, Gspt1, Gm536, Creb3l2, Chd9, Atad5, Ybey, Psip1, Mcm3ap, Ibtk, Hint3, Csgalnact1, Stx6, Raet1e,
Raet1a, Plcb1, Ncdn, Map3k7cl, Apbb1ip, AU040320, Xxylt1, Usp32, Tgfbrap1, Slc25a36, Rad18, Parl, Mpdu1, Gm266, Elp1, Cdpf1, Ccdc71l, Cbr4, Bcas3, Abitram, AI597479, Ttll4, Tmem178, Tbpl1, Pdxdc1,
Oma1, Mpv17l, Med31, Fgfr1, 4930563E22Rik, 4930453N24Rik, Zfp90, Ybx3, Ptpn13, Nol11, Naca, Insr, Ermardl1, Dpysl3, Zhx1, Trip12, Trib1, Stx16, Napepld, Fbxo36, Adamts2, Aatf, Tpst2, Tigd5, Sowaha
